Organism: Homo sapiens
Source: Harmonizome dataset PFOCR Pathway Figure Associations 2024
Set type: pathway
Association: protein-pathway associations extracted from figures in published literature
Measurement: association by literature curation

Genes (7):
C5 TLR2 CEACAM1 C3 VTN RAC1 C4B

Gene list: PMC2738133__F3
Molecular Aspects of Moraxella catarrhalis Pathogenesis (Pathway Figure Optical Character Recognition, )
Study: PMC2738133
Link: https://pfocr.wikipathways.org/figures/PMC2738133__F3.html
